PMC3930188-813067.f1.pdf-161-ZNF653 ZNF653
Homo sapiens, Enrichr library Rummagene transcription factors

Study: PMC3930188
Set type: gene sets mined from supplementary tables of open-access papers
Resource: https://rummagene.com/

Genes (42):
- ZNHIT6 (zinc finger HIT-type containing 6)
- ZNF768 (zinc finger protein 768)
- ZNF706 (zinc finger protein 706)
- ZNF775 (zinc finger protein 775)
- ZP3 (zona pellucida glycoprotein 3)
- ZNF703 (zinc finger protein 703)
- ZNF665 (zinc finger protein 665)
- ZNHIT3 (zinc finger HIT-type containing 3)
- ZNF839 (zinc finger protein 839)
- ZPBP2 (zona pellucida binding protein 2)
- ZNF791 (zinc finger protein 791)
- POLR1H (RNA polymerase I subunit H)
- ZNF878 (zinc finger protein 878)
- ZNF830 (zinc finger protein 830)
- ZNF746 (zinc finger protein 746)
- ZNF696 (zinc finger protein 696)
- ZNF780A (zinc finger protein 780A)
- ZNF668 (zinc finger protein 668)
- ZNF347 (zinc finger protein 347)
- ZNF691 (zinc finger protein 691)
- ZNF711 (ZFX family zinc finger ZNF711)
- ZNF655 (zinc finger protein 655)
- ZNF667 (zinc finger protein 667)
- ZNF7 (zinc finger protein 7)
- ZP1 (zona pellucida glycoprotein 1)
- ZNF707 (zinc finger protein 707)
- ZNF160 (zinc finger protein 160)
- ZNF710 (zinc finger protein 710)
- ZNF800 (zinc finger protein 800)
- ZNF821 (zinc finger protein 821)
- ZNF790 (zinc finger protein 790)
- ZNRF3 (zinc and ring finger 3)
- ZNRF2 (zinc and ring finger 2)
- ZNF687 (zinc finger protein 687)
- ZNF777 (zinc finger protein 777)
- ZNF787 (zinc finger protein 787)
- ZNF8 (zinc finger protein 8)
- ZNF136 (zinc finger protein 136)
- ZNF664 (zinc finger protein 664)
- ZNF654 (zinc finger protein 654)
- ZNF76 (zinc finger protein 76)
- ZNF692 (zinc finger protein 692)
